Organism: Homo sapiens
Source: Enrichr library Rare Diseases AutoRIF ARCHS4 Predictions
Set type: genes associated with a disease
Resource: https://amp.pharm.mssm.edu/geneshot/

Genes (200):
ABCC1, ABL1, ACIN1, ACTN1, ACTN4, ADAM15, ADAR, AKT1, ANAPC2, ANKRD52, AP3D1, APH1A, ARFGAP1, ARHGAP35, ATP13A1, ATP2A2, ATXN2L, ATXN7L3, BAG6, BCL9L, BLTP2, CALR, CANT1, CAPN1, CARM1,
CCAR2, CDC42BPB, CENPB, CHD3, CHERP, CHPF, CHPF2, CIC, CLPTM1, CLUH, CMTR1, CNOT12, COPG1, CPSF7, CTNNA1, DAG1, DAPK3, DDB1, DHX38, DIAPH1, DIDO1, DNM2, DVL3, EEF2, EIF3B,
EIF3C, EIF4G1, ERF, ERGIC1, EXOC7, FAM120A, FAM168B, FLII, FLNA, FLNB, GAK, GALNT2, GANAB, GATAD2A, GBF1, GCN1, GNB2, GPR107, GTF3C1, HDLBP, HIRA, HMGXB3, HNRNPL, HNRNPUL1, HNRNPUL2-BSCL2,
HTT, HUWE1, HYOU1, IGF2R, INCENP, INPPL1, INTS1, ISY1-RAB43, ITPR3, KDM5C, KHNYN, KHSRP, LAMB2, LASP1, LMNA, LMNB2, LRP5, LRRC59, MAN1B1, MAP4, MBTPS1, MCM3AP, MGAT4B, MINK1, MOGS,
MPRIP, MYBBP1A, MYH9, MYO1C, NACC1, NCOR2, NDST1, NFE2L1, NIBAN2, NOMO1, NOMO2, NOP9, NPLOC4, NUCB1, NUMA1, OGDH, P4HB, PACS1, PACSIN2, PBX2, PCNX3, PHRF1, PIEZO1, PIP5K1A, PKM,
PLCG1, PLXNB2, POLR2A, POM121, PPP6R1, PRKCSH, PRPF8, PRR12, PRRC2A, PRRC2B, PSMD3, PTBP1, PTPA, PTPN23, PXN, RAB35, RAD23B, RAI1, RAVER1, RP11-958N24.1, RPS6KA4, RRBP1, RUSF1, SBF1, SCAF1,
SCRIB, SDF4, SEC16A, SEC24C, SEC61A1, SEPTIN9, SKIC2, SLC12A4, SLC38A10, SLC39A7, SLC4A2, SMG5, SNRNP200, SRCAP, SREBF2, SRRM2, STRN4, SUPT5H, SUPT6H, SURF4, SYMPK, SZRD1, TAOK2, TBC1D9B, TLN1,
TM9SF4, TMEM259, TMEM63B, TNRC18, TPD52L2, TPM4, TRAF7, TRPC4AP, TRRAP, U2AF2, UBA1, UBR4, UBTF, UPF1, USP19, USP5, VARS1, VAV2, VCP, WDR1, WDR6, XAB2, ZC3H7B, ZDHHC5, ZSWIM8

Gene list: Dubowitz syndrome
